microRNA set: NONHSAG006153
Species: Homo sapiens
Database: miEAA, NPInter precursor

microRNAs (3):
hsa-mir-181d, hsa-mir-150, hsa-mir-181c
